# Il11

Organism: Mus musculus
Source: miEAA, miRTarBase mature

microRNAs (10):
- mmu-miR-129-2-3p
- mmu-miR-3470b
- mmu-miR-5125
- mmu-miR-1896
- mmu-miR-3110-5p
- mmu-miR-129-1-3p
- mmu-miR-3085-3p
- mmu-miR-3087-3p
- mmu-miR-129-5p
- mmu-miR-3064-5p
